hereditary spastic paraplegia 6
Homo sapiens, GenCC gene-disease validity submissions

Identifier: MONDO:0010878

Genes (1):
- NIPA1 (NIPA magnesium transporter 1): moderate (autosomal dominant, Ambry Genetics); strong (autosomal dominant, Labcorp Genetics (formerly Invitae)) PMID:15643603 PMID:17166836; supportive (autosomal dominant, Orphanet) PMID:14508710 PMID:15643603; strong (autosomal dominant, PanelApp Australia) PMID:14508710 PMID:15711826
